Organism: Homo sapiens
Source: Enrichr library Rare Diseases GeneRIF ARCHS4 Predictions
Set type: genes associated with a disease
Resource: https://www.ncbi.nlm.nih.gov/gene/about-generif

Genes (200):
A1CF AADAC ABCB10 ABCB11 ABCB4 ABCG8 ACAA1 ACSM5 ADH1A ADH1C ADH4 ADH6 AFM AGXT AHSP AKR1C4 ALAD ALB ALDH4A1 AMBP ANG ANGPTL3 ANK1 AOX1 APCS
APOA5 APOC1 APOC2 APOC3 APOC4-APOC2 APOF APOH ARG1 ASGR2 ASL BAAT BCL2L1 BHMT2 BLVRB C1RL C2 C3 C3P1 C4A C4BPA C5 C6 C8A C8B C9
CAT CERS2 CFB CFH CFHR2 CFHR3 CFHR4 CFHR5 CPB2 CREG1 CTDSP1 CYP2C8 CYP2C9 CYP2E1 CYP4A11 CYP4A22 CYP4F2 CYP4F3 CYP8B1 DNM2 DPYS EHBP1L1 EIF2AK1 EPB42 EPHX1
ERMAP F11 F12 F13B F2 F7 F9 FECH FGA FGB FGG FGL1 FMO3 FTCD FURIN G6PC1 GJB1 GLYAT GLYCTK GMPR GNMT GYPA GYPC GYS2 HAO1
HAO2 HBBP1 HBM HEMGN HGD HGFAC HMBS HP HPD HPN HPR HPS1 HPX HRG HSD17B6 IFIT1B INHBC ITIH1 ITIH3 ITIH4 KEL KHNYN KLF1 KNG1 LPIN2
LRG1 MAT1A MBL2 MIMS2 MPP1 MST1 MTND4P20 NATD1 NCOA4 NFE2 NR1H4 NR1I2 NUCB1 ORM1 ORM2 OSBP2 OTC PAH PCK2 PGLYRP2 PIM1 PKLR PLG PLGLB2 PON1
POR PROC PRODH2 RAB3IL1 RANBP10 RBM38 RBP5 RILP RP4-608O15.3 RP5-966M1.6 RXRA SAA4 SDS SEC16B SERPINA1 SERPINA4 SERPINC1 SERPIND1 SERPINF2 SLC22A1 SLC22A7 SLC25A47 SLC27A2 SLC2A2 SLC38A3
SLCO1B1 SPTA1 SPTB STK40 STOM TAL1 TAT TDO2 TFR2 TFRC TLCD4 TLN1 TMBIM1 TMT1A TRIM10 TSPO2 UBAC1 UGT1A4 UGT2B10 UGT2B4 UGT2B7 UROC1 VTN WDR81 XK

Gene list: Porphyria
